# Autosomal recessive cerebelloparenchymal disorder type 3

Organism: Homo sapiens
Source: Orphanet rare diseases and associated genes

A rare autosomal recessive cerebellar ataxia characterized by early onset of non- or slowly progressive cerebellar signs and symptoms including truncal and gait ataxia, dysarthria, dysmetria, dysdiadochokinesis, tremor, and nystagmus. Delayed psychomotor development and intellectual disability are variable. Additional reported features are spasticity, hypotonia, cataracts, and sensorineural hearing loss, among others. Brain imaging shows cerebellar atrophy.

Associated genes (1):
- PMPCA (peptidase, mitochondrial processing subunit alpha): disease-causing germline mutation(s), PMID:25808372

Identifier: ORPHA:1170
Parent terms: is a Autosomal recessive congenital cerebellar ataxia; is a Rare syndromic intellectual disability without multiple congenital anomalies/dysmorphic syndrome; is a Syndromic genetic cataract; is a Syndromic cataract
